hair cell posterior macula
Danio rerio, ZFIN single-gene phenotypes, by affected structure or process

Specialized neuronal receptor cells of the posterior macula. (Also see Anatomical Atlas entry for hair cells by T. Whitfield.)

Identifier: ZFA:0000281
Synonyms: sensory hair cells posterior macula
Parent terms: is a hair cell; part of posterior macula
Aspect: zebrafish anatomy

Genes whose perturbation gives this phenotype (14):
- atp2b1a (ATPase plasma membrane Ca2+ transporting 1a): (decreased amount) WT + MO1-atp2b1a ZDB-PUB-090217-47; (absent) sqet4Et + MO2-atp2b1a ZDB-PUB-101122-20
- cdh2 (cadherin 2, type 1, N-cadherin (neuronal)): (stereocilium bundle decreased length) WT + MO1-cdh2 + MO2-cdh2 ZDB-PUB-061227-33; (kinocilium decreased length) WT + MO1-cdh2 + MO2-cdh2 ZDB-PUB-061227-33
- chm (CHM Rab escort protein): (decreased amount) chm<ru848/ru848> ZDB-PUB-040216-2
- clrn2 (clarin 2): (splayed) WT + CRISPR3-clrn2 + CRISPR4-clrn2 + CRISPR5-clrn2 + CRISPR6-clrn2 + CRISPR7-clrn2 ZDB-PUB-210128-7; (morphology) WT + CRISPR3-clrn2 + CRISPR4-clrn2 + CRISPR5-clrn2 + CRISPR6-clrn2 + CRISPR7-clrn2 ZDB-PUB-210128-7
- dctn2 (dynactin subunit 2): (decreased amount) dctn2<jj50/jj50> (AB) ZDB-PUB-090814-9
- eya1 (EYA transcriptional coactivator and phosphatase 1): (decreased amount) eya1<tp85b/tp85b> ZDB-PUB-970210-20; (decreased amount) eya1<to15b/to15b> ZDB-PUB-970210-20
- kif3a (kinesin family member 3A): (cilium absent) kif3a<sa1617/sa1617> ZDB-PUB-160519-37
- mib1 (MIB E3 ubiquitin protein ligase 1): (decreased amount) mib1<ta52b/ta52b> ZDB-PUB-990105-2; (increased amount) mib1<ta52b/ta52b> ZDB-PUB-100505-1; (increased amount) mib1<ta52b/ta52b> ZDB-PUB-990105-2; 1 more
- neurod1 (neuronal differentiation 1): (decreased amount) s356tTg + MO1-neurod1 ZDB-PUB-121205-2
- neurog1 (neurogenin 1): (increased amount) s356tTg + MO1-neurog1 ZDB-PUB-121205-2; (increased amount) WT + MO1-neurog1 ZDB-PUB-121205-2; (increased amount) neurog1<hi1059Tg/hi1059Tg>; s356tTg ZDB-PUB-121205-2
- pgk1 (phosphoglycerate kinase 1): (decreased amount) pgk1<x55/x55>; zc7Tg ZDB-PUB-200428-2
- unm_ty85e: (decreased amount) unm_ty85e<ty85e/ty85e> ZDB-PUB-970210-20; (irregular spatial pattern) unm_ty85e<ty85e/ty85e> ZDB-PUB-970210-20
- ush1c (Usher syndrome 1C): (decreased amount) ush1c<fh293/fh293> ZDB-PUB-110719-25; (decreased amount) WT + MO1-ush1c ZDB-PUB-110719-25
- wars1 (tryptophanyl-tRNA synthetase 1): (decreased amount) s356tTg + CRISPR1-wars1 + CRISPR2-wars1 + CRISPR3-wars1 + CRISPR4-wars1 ZDB-PUB-220712-12
